Organism: Homo sapiens
Source: miEAA, miRTarBase mature

microRNAs (5):
hsa-miR-124-3p, hsa-miR-6760-3p, hsa-miR-6776-3p, hsa-miR-7-5p, hsa-miR-8485

microRNA set: RAB11FIP5
